Organism: Homo sapiens
Source: Harmonizome
Chemical-gene interactions curated from literature

AVPR1A (Monobactams; Monocyclic, bacterially produced or semisynthetic beta-lactam antibiotic. It lacks the double ring construction of the traditional beta-lactam antibiotics and can be easily synthesized. (Chemical Entities of Biological Interest Ontology, CHEBI_50695))
CYP2C8, CYP2C9, HCAR2 (ortho-Aminobenzoates)
CYP2E1 (allyl cyanide)
ALB, GLO1, PPARA, TDO2 (Tolmetin)
CYP3A4 (1-pyrenebutanol)
CYP19A1 (trestolone)
RXRA, RXRB (Methoprene; An isopropyl 11-methoxy-3,7,11-trimethyldodeca-2,4-dienoate that has formula C19H34O3. (Chemical Entities of Biological Interest Ontology, CHEBI_34839))
UGT1A1 (Analgesics)
AR, ESR1, ESR2, NR1I2 (chloropropylate; An organochlorine acaricide that has formula C17H16Cl2O3. (Chemical Entities of Biological Interest Ontology, CHEBI_39411))
AHR, TP53 (1-methylanthracene)
AR (4-hydroxyphenylacetone)
TRPV1 (MCS-18)
EDNRA, EDNRB (J 104132)
HMOX1 (ganoderiol F)
ADRA1D, CRH, PTGS2, TBXAS1 (Methoxamine)
H3-4, KDM1A (Polyamines)
AKR1B1, AKR1B10 (Pentanones)
ESR1, ESR2, HMGB1, KLK3, TFF1, TNF (dong quai)
KCNK18, KCNK3, KCNK9 (sanshool)
KCNH2, SCN5A (Ajmaline)
COMT, MGLL, PLCB1 (dihydroxyphenylethylene glycol)
SLC22A8 (methoxytryptophol)
IL1B, TNF (budlein A; A sesquiterpenoid that has formula C20H22O7. (Chemical Entities of Biological Interest Ontology, CHEBI_3208))
NAT1, SLC19A1 (dihydrofolate)
CHRM2 (sabcomeline)
ABCA8 (dofequidar)
DDC (3-hydroxybenzylhydrazine)
CYP1A1, CYP1A2, CYP3A4 (musk ketone)
ACHE, CYP1A1, CYP1A2 (thiacloprid; A nitrile that is cyanamide in which the hydrogens are replaced by a 1,3-thiazolidin-2-ylidene group which in turn is substituted by a (6-chloropyridin-3-yl)methyl group at the ring nitrogen. (Chemical Entities of Biological Interest Ontology, CHEBI_39175))
MBP (trimethyloxamine)

Collection: CTD Gene-Chemical Interactions
